L-glutamate N-acetyltransferase activity, acting on acetyl-L-ornithine as donor
Pseudomonas aeruginosa PAO1, Gene Ontology annotations

Catalysis of the reaction: N2-acetyl-L-ornithine + L-glutamate = N-acetyl-L-glutamate + L-ornithine.

Identifier: GO:0004358
Synonyms: 2-N-acetyl-L-ornithine:L-glutamate N-acetyltransferase activity; acetyl-L-glutamate:acetyl-L-ornithine transacetylase activity; acetylglutamate-acetylornithine transacetylase activity; acetylglutamic-acetylornithine transacetylase activity; acetylornithine glutamate acetyltransferase activity; alpha-N-acetyl-L-ornithine:L-glutamate N-acetyltransferase activity
Parent terms: is a L-amino-acid N-acetyltransferase activity
Aspect: molecular function
Evidence codes: IBA biological aspect of ancestor; IEA electronic annotation; IMP mutant phenotype

Genes annotated directly (2):
- argA (N-acetylglutamate synthase): enables, IMP PMID:22447897; IBA; IEA
- argJ (bifunctional ornithine acetyltransferase/N-acetylglutamate synthase): enables, IEA
